# regulation of heterochromatin organization

Organism: Bos taurus
Source: Gene Ontology annotations
Aspect: biological process
Evidence codes: IBA biological aspect of ancestor; IEA electronic annotation; ISS sequence or structural similarity

Any process that modulates the frequency, rate, extent or location of heterochromatin organization.

Genes annotated directly (2):
- ASB7 (ankyrin repeat and SOCS box containing 7): involved in, IBA; IEA
- CDK1 (cyclin dependent kinase 1): involved in, ISS

Further genes annotated to more specific terms (8):
DNMT3L, DYRK1A, ELANE, ERI2, ERI3, KMT2A, PADI4, TPR

Identifier: GO:0120261
Parent terms: is a regulation of chromatin organization
Regulates: regulates heterochromatin organization
Child terms with annotated genes: regulation of heterochromatin formation (8); negative regulation of heterochromatin organization (7); positive regulation of heterochromatin organization (1)
